# protein asparagine deamidase activity

Organism: Gallus gallus
Source: Gene Ontology annotations
Aspect: molecular function
Evidence codes: IEA electronic annotation

Catalysis of the reaction: L-asparaginyl-[protein] + H2O = L-aspartyl-[protein] + NH4+.

Genes annotated directly (1):
- CTPS1 (CTP synthase 1): enables, IEA

Further genes annotated to more specific terms (2):
- WDYHV1 (WDYHV motif containing 1)
- NTAN1 (N-terminal asparagine amidase)

Identifier: GO:0160260
Parent terms: is a hydrolase activity, acting on carbon-nitrogen (but not peptide) bonds, in linear amides; is a catalytic activity, acting on a protein
Child terms with annotated genes: protein-N-terminal asparagine amidohydrolase activity (2); histone H1 asparagine deamidase activity (1)
